Transcription factor: HOXA10 (homeobox A10)
Species: Homo sapiens
Database: ChEA3 tissue library, other lower GI
Content: genes co-expressed with the factor in samples of this tissue

Co-expressed genes (300):
BRF2, PTH1R, ECM1, GPX7, SLC2A8, F10, RAMP1, IGFBP2, ISLR, DTX1, FKBP7, NDN, LINC02572, PLPP1, COX7A1, RAB3IL1, EMP3, RAB34, TBX2, PTN, EVA1B, HPSE2, PEMT, SNHG32, GYPC,
LDB2, P3H3, ADISSP, MAGED4B, WNT4, GSTM5, IFI27L2, PPP1R14A, CCDC28B, PAGE4, RBP1, TLE4, HAND2, FXYD1, ANKRD13B, SERPINF1, NRM, RP11-231P20.6, DPP6, CDKN2C, EBF4, OSR2, HAAO, STMN3, SYNGR1,
ATP1B2, CTSF, LY6E, MAP7D3, AC027612.6, FOXL2, ADRA2C, CMTM3, CDK4, CLEC11A, LAMC3, PDE4A, SRRM3, PMEPA1, OLFML3, PDLIM4, RARRES2, CZIB, FBLN7, SIX5, EBF1, PLAC9, IP6K2, RPS8, HOXD11,
A1BG, FAH, CCR10, OSBPL5, OLFM2, WNT2, CARD9, SMARCD3, KLHL22, STRA6, PRAF2, SAMD11, APOD, FKBP11, SEC61B, AP2A1, CPZ, C19orf48P, FABP5, TAFA5, C1orf54, LMO4, TMEM198B, TMEM256-PLSCR3, EFS,
NXN, ZBTB46, NUMBL, METAP1D, P4HA2, FZD2, NR2F1, NIFK, SLC24A3, HEYL, SYTL4, CAVIN3, FOXS1, TUBG2, RPS15A, NRXN2, TMEM204, SELENOM, IFITM1, PLEKHA4, PALM, CENPO, EFEMP2, NEFM, HHIPL1,
TGFB1I1, CD248, PCDHGC3, TRO, TCEAL7, APEX1, TOP1MT, DDAH2, CACNA1G, MRPS6, CDIP1, ZNF581, GNL1, PDLIM2, C1QTNF1, NT5DC2, CNPY4, CUEDC2, KLK8, EMILIN3, RTL5, TCEA2, GLIPR2, COL23A1, PPIC,
TMEM59L, DCTN3, HOXA6, SNAP47, LDOC1, PCBP4, RARG, LRPAP1, KCTD17, PINLYP, HCFC1R1, RAB24, TRIP6, FBXO17, NOB1, DIRAS1, KLF2P2, RBMX2, BOK, TCF7L2, THY1, RTN2, EID1, GPX8, RPL39L,
ASPHD1, ZNF703, CYP21A2, MDK, DPYSL4, VAMP5, FGD1, NAT14, NFATC4, RADIL, NUDT1, TP53, CAMK1, OLFM1, CCS, RTN4R, THG1L, DYRK4, MAGEH1, RPL10, APBB1, TCEAL4, RTL8C, NPM3, EFNB3,
ALKBH2, MAMSTR, APOC1, NLGN3, COPZ2, SDK1, NT5C3B, DNAJC12, POU2AF3, CMSS1, AC012314.1, AC012314.2, AC012314.3, AC012314.4, AC012314.5, AC012314.6, SSR3, HVCN1, TMEM39B, TCEANC2, MARVELD1, RUNX1T1, GAMT, LAGE3, CCDC85B,
ARID5A, TMEM158, TCEAL8, ITGB1BP1, C12orf57, APOE, PTGDS, ING4, COX4I2, HOXA11, MRPL32, RTL8B, C1QTNF4, CACNB3, AIP, UROD, SUMO2, WDR46, IFITM2, KLK6, ARK2C, LIMD2, GAL3ST4, SLC45A1, HIC1,
SMO, CYP11A1, BEX3, WDR86, IFFO1, MAPK12, USP11, KIF26A, RPS12, FAM53B, NEFH, LINGO1, POLR1F, BMP1, MAD2L2, AR, RPL22, HOXA3, IFITM3, TSPAN4, RP11-196G11.1, RPL36A, LCMT1, RASL12, GP1BB,
ERCC1, CRABP2, CDC42EP2, SOX15, POLR1H, RPLP2, UBXN1, EPHB6, SARDH, PLCD1, RCC1, NRG2, ALDH7A1, GALNT17, AC007325.4, TMEM14A, EXOSC5, GSTT2, RPS23, MYG1, ASMTL, PROCR, FAHD2B, MYL3, R3HCC1
